microRNA set: cleavage body
Species: Homo sapiens
Database: miEAA, miRPathDB GO Cellular component mature

microRNAs (1):
- hsa-miR-342-5p
